Gene list: Organic writer's cramp
Species: Homo sapiens
Database: Enrichr library DisGeNET
Set type: genes associated with a disease
Resource: https://www.disgenet.org

Genes (18):
ARSG, CACNA1B, CASR, CLCN1, COL6A3, CTSL, DRD2, DYT7, FTL, GCH1, GNA11, KCTD17, NLN, PRKRA, SGCE, TBP, THAP1, TOR1A
